Pathway: BIOCARTA_HER2_PATHWAY
Species: Rattus norvegicus
Database: MSigDB C2, Enrichment Map gene sets
Note: members projected from human orthologs

Genes (21):
Carm1, Egfr, Erbb2, Erbb3, Erbb4, Esr1, Grb2, Grip1, Hras, Il6, Il6r, Il6st, Map2k1, Mapk1, Mapk3, Pik3cg, Pik3r1, Raf1, Shc1, Sos1, Stat3
